Organism: Mus musculus
Source: singleCellBase
Tissue: Pancreas

Markers, PMID 30254276 (6):
Upk3b, Wt1, Krt19, Col3a1, Col1a1, Vim

Markers, PMID 30254276 (6):
Myl9, Acta2, Col1a1, Col3a1, Vim, Tagln

Markers, PMID 30254276 (5):
- Col3a1 (collagen, type III, alpha 1)
- Vim (vimentin)
- Col1a1 (collagen, type I, alpha 1)
- Mgp (matrix Gla protein)
- Stmn2 (stathmin-like 2)

Markers, PMID 30254276 (5):
Ace2, Col1a1, Col3a1, Vegfd, Vim

Markers, PMID 30254276 (5):
Barx1, Col3a1, Col1a1, Id2, Vim

Markers, PMID 30254276 (5):
Col1a1, Col3a1, Nkx2-5, Tlx1, Vim

Markers, PMID 30737258 (1):
- Col3a1 (collagen, type III, alpha 1)

Markers, PMID 31335328 (6):
Axl, Cd44, Cdh2, Fbln2, S100a4, Vim

Markers, PMID 32251514 (2):
- Pdgfa (platelet derived growth factor, alpha)
- Pdgfrb (platelet derived growth factor receptor, beta polypeptide)

Markers, PMID 32976774 (3):
Vim, Nes, Zeb2

Cell type: Mesenchymal cells, Pancreas
Subtypes: Mesothelial cells; VSM cells; Cluster 2; Cluster 4; Cluster 5; Cluster 9
Papers: Lineage dynamics of murine pancreatic development at single-cell resolution | Defining multistep cell fate decision pathways during pancreatic development at single-cell resolution | Cellular heterogeneity during Mouse pancreatic ductal adenocarcinoma progression at single-cell resolution | Single-cell RNA sequencing of murine islets shows high cellular complexity at all stages of autoimmune diabetes | Cholesterol Pathway Inhibition Induces TGF-beta Signaling to Promote Basal Differentiation in Pancreatic Cancer
